Disease: CEROID LIPOFUSCINOSIS, NEURONAL, 6
Species: Homo sapiens
Database: DisGeNET, all sources
UMLS: C1866282
Class: Disease or Syndrome

Score 0.3 or more (6):
CLN6, GSK3B, MAPK1, MAPK3, SYP, STX6

Score 0.1 to 0.3 (1):
- SMPD1 (sphingomyelin phosphodiesterase 1)

Score below 0.1, mostly text-mined (2):
- CLN5 (CLN5 lysosomal BMP synthase)
- NUCLEOLIN (nucleolin multifunctional protein)
